MICOS complex (GO:0061617)
Homo sapiens, miEAA, GO Annotations indirect mature

microRNAs (144):
- hsa-miR-1207-5p
- hsa-miR-1273h-5p
- hsa-miR-1277-5p
- hsa-miR-136-5p
- hsa-miR-141-3p
- hsa-miR-148a-5p
- hsa-miR-149-3p
- hsa-miR-17-5p
- hsa-miR-1827
- hsa-miR-190a-3p
- hsa-miR-193b-3p
- hsa-miR-200a-3p
- hsa-miR-204-5p
- hsa-miR-210-5p
- hsa-miR-211-5p
- hsa-miR-2115-5p
- hsa-miR-24-3p
- hsa-miR-25-3p
- hsa-miR-26b-5p
- hsa-miR-296-3p
- hsa-miR-30b-3p
- hsa-miR-30c-1-3p
- hsa-miR-30c-2-3p
- hsa-miR-3122
- hsa-miR-3127-5p
- hsa-miR-3136-5p
- hsa-miR-3183
- hsa-miR-324-5p
- hsa-miR-34a-5p
- hsa-miR-3622a-3p
- hsa-miR-3622b-3p
- hsa-miR-365a-3p
- hsa-miR-365b-3p
- hsa-miR-3689a-3p
- hsa-miR-3689b-3p
- hsa-miR-3689c
- hsa-miR-376a-5p
- hsa-miR-383-3p
- hsa-miR-3913-5p
- hsa-miR-3918
- hsa-miR-3924
- hsa-miR-3929
- hsa-miR-3938
- hsa-miR-3973
- hsa-miR-3977
- hsa-miR-423-3p
- hsa-miR-4266
- hsa-miR-4270
- hsa-miR-4277
- hsa-miR-4284
- hsa-miR-4300
- hsa-miR-4318
- hsa-miR-4434
- hsa-miR-4436b-3p
- hsa-miR-4439
- hsa-miR-4441
- hsa-miR-4466
- hsa-miR-4478
- hsa-miR-4505
- hsa-miR-450a-1-3p
- hsa-miR-4513
- hsa-miR-4516
- hsa-miR-4536-5p
- hsa-miR-454-5p
- hsa-miR-4632-5p
- hsa-miR-4649-3p
- hsa-miR-4695-5p
- hsa-miR-4722-5p
- hsa-miR-4723-3p
- hsa-miR-4728-5p
- hsa-miR-4733-5p
- hsa-miR-4746-3p
- hsa-miR-4749-3p
- hsa-miR-4755-5p
- hsa-miR-4760-5p
- hsa-miR-4763-3p
- hsa-miR-4768-3p
- hsa-miR-4779
- hsa-miR-484
- hsa-miR-485-5p
- hsa-miR-5006-3p
- hsa-miR-5011-5p
- hsa-miR-515-5p
- hsa-miR-518e-3p
- hsa-miR-519e-5p
- hsa-miR-520g-3p
- hsa-miR-520h
- hsa-miR-5580-3p
- hsa-miR-5581-3p
- hsa-miR-5589-5p
- hsa-miR-5591-5p
- hsa-miR-5690
- hsa-miR-5703
- hsa-miR-5787
- hsa-miR-584-3p
- hsa-miR-6089
- hsa-miR-615-3p
- hsa-miR-623
- hsa-miR-6513-5p
- hsa-miR-6515-3p
- hsa-miR-652-3p
- hsa-miR-665
- hsa-miR-6721-5p
- hsa-miR-6726-5p
- hsa-miR-6735-5p
- hsa-miR-6741-5p
- hsa-miR-6746-5p
- hsa-miR-675-5p
- hsa-miR-6754-5p
- hsa-miR-6765-3p
- hsa-miR-6769b-3p
- hsa-miR-6771-5p
- hsa-miR-6776-5p
- hsa-miR-6777-3p
- hsa-miR-6779-5p
- hsa-miR-6780a-5p
- hsa-miR-6785-5p
- hsa-miR-6788-5p
- hsa-miR-6799-5p
- hsa-miR-6800-3p
- hsa-miR-6808-5p
- hsa-miR-6821-3p
- hsa-miR-6855-3p
- hsa-miR-6857-3p
- hsa-miR-6879-5p
- hsa-miR-6883-3p
- hsa-miR-6883-5p
- hsa-miR-6884-5p
- hsa-miR-6885-3p
- hsa-miR-6892-3p
- hsa-miR-6893-5p
- hsa-miR-6894-5p
- hsa-miR-7106-5p
- hsa-miR-7160-5p
- hsa-miR-7162-3p
- hsa-miR-7706
- hsa-miR-7843-5p
- hsa-miR-7977
- hsa-miR-8061
- hsa-miR-877-3p
- hsa-miR-887-5p
- hsa-miR-920
- hsa-miR-92a-3p
- hsa-miR-940
